# nonphotosensitive trichothiodystrophy 7

Organism: Rattus norvegicus
Source: Alliance of Genome Resources disease annotations
Evidence codes: IEA electronic annotation

A nonphotosensitive trichothiodystrophy characterized by cysteine- and threonine-deficient hair that displays a diagnostic alternating light and dark 'tiger-tail' banding pattern under polarization microscopy, as well as ichthyosis that has material basis in homozygous or compound heterozygous mutation in the TARS1 gene on chromosome 5p13.3.

Associated genes (1):
- Tars1 (threonyl-tRNA synthetase 1): implicated via orthology, IEA based on TARS1 (Hsa)

Identifier: DOID:0111870
Synonyms: TARS1-RELATED CONDITION; TTD7
Parent terms: is a autosomal recessive disease; is a nonphotosensitive trichothiodystrophy
